# GDP catabolic process (GO:0046712)

Organism: Mus musculus
Source: miEAA, GO Annotations indirect mature

microRNAs (9):
- mmu-miR-6970-3p
- mmu-miR-466f-3p
- mmu-miR-669c-3p
- mmu-miR-466q
- mmu-miR-125b-5p
- mmu-miR-17-5p
- mmu-miR-337-3p
- mmu-miR-3069-3p
- mmu-miR-467f
